Organism: Homo sapiens
Source: DisGeNET, all sources
Class: Disease or Syndrome

Score 0.3 or more (3):
- SCN9A (sodium voltage-gated channel alpha subunit 9)
- SCN10A (sodium voltage-gated channel alpha subunit 10)
- SCN11A (sodium voltage-gated channel alpha subunit 11)

Score 0.1 to 0.3 (1):
SCN1A-AS1

Score below 0.1, mostly text-mined (9):
CTSC, IDS, KCNQ2, KCNQ3, SCN1A, SCN1B, SCN2A, CPSF4, MCF2L2

Disease: PAROXYSMAL EXTREME PAIN DISORDER
UMLS: C1833661
